# PMC4471824-mmc4.xlsx-Up-Downregulated Genes-Unnamed 10

Organism: Homo sapiens
Source: Enrichr library Rummagene signatures
Set type: gene sets mined from supplementary tables of open-access papers
Resource: https://rummagene.com/

Labelled up (24):
- SOX11 (SRY-box transcription factor 11)
- LRRTM2 (leucine rich repeat transmembrane neuronal 2)
- OSR2 (odd-skipped related transciption factor 2)
- AGR2 (anterior gradient 2, protein disulphide isomerase family member)
- LAMP5 (lysosome associated membrane protein 5)
- RUFY3 (RUN and FYVE domain containing 3)
- FAT3 (FAT atypical cadherin 3)
- MT2A (metallothionein 2A)
- VXN (vexin)
- SERPINA1 (serpin family A member 1)
- EMP1 (epithelial membrane protein 1)
- PLEKHG1 (pleckstrin homology and RhoGEF domain containing G1)
- MAP3K20 (mitogen-activated protein kinase kinase kinase 20)
- PITX1 (paired like homeodomain 1)
- FABP4 (fatty acid binding protein 4)
- MT1X (metallothionein 1X)
- FOXF1 (forkhead box F1)
- HHATL (hedgehog acyltransferase like)
- DPEP1 (dipeptidase 1)
- PLAC1 (placenta associated 1)
- PRR15 (proline rich 15)
- AHSP (alpha hemoglobin stabilizing protein)
- EBF1 (EBF transcription factor 1)
- ATP8B1 (ATPase phospholipid transporting 8B1)

Study: PMC4471824
